Organism: Homo sapiens
Source: miEAA, NPInter mature

microRNAs (2):
hsa-miR-198, hsa-miR-485-3p

microRNA set: VARS2
